Organism: Xenopus tropicalis
Source: Alliance of Genome Resources disease annotations
Evidence codes: IEA electronic annotation

Associated genes (10):
- abo (ABO, alpha 1-3-N-acetylgalactosaminyltransferase and alpha 1-3-galactosyltransferase): implicated via orthology, IEA based on ABO (Hsa)
- abo.2 (ABO, alpha 1-3-N-acetylgalactosaminyltransferase and alpha 1-3-galactosyltransferase gene 2): implicated via orthology, IEA based on ABO (Hsa)
- abo.4 (ABO, alpha 1-3-N-acetylgalactosaminyltransferase and alpha 1-3-galactosyltransferase gene 4): implicated via orthology, IEA based on ABO (Hsa)
- igf2 (insulin like growth factor 2): marker via orthology, IEA based on IGF2 (Hsa)
- LOC100491571 (histo-blood group ABO system transferase): implicated via orthology, IEA based on ABO (Hsa)
- LOC100491742 (histo-blood group ABO system transferase): implicated via orthology, IEA based on ABO (Hsa)
- LOC100491908 (histo-blood group ABO system transferase): implicated via orthology, IEA based on ABO (Hsa)
- LOC100492907 (histo-blood group ABO system transferase): implicated via orthology, IEA based on ABO (Hsa)
- LOC101734865 (histo-blood group ABO system transferase): implicated via orthology, IEA based on ABO (Hsa)
- LOC116406760 (histo-blood group ABO system transferase-like): implicated via orthology, IEA based on ABO (Hsa)

Further genes annotated to more specific terms (4):
- havcr1 (hepatitis A virus cellular receptor 1)
- LOC100485927 (toll-like receptor 2 type-2)
- mhc2-dab (major histocompatibility complex, class II, DA beta)
- tlr2 (toll like receptor 2)

Disease: echinococcosis
A parasitic helminthiasis infectious disease that involves parasitic infection of humans and domestic animals caused by the larval stages of tapeworms of the genus Echinococcus in the liver, lungs, spleen, brain, heart and kidneys.
Identifier: DOID:1496
Synonyms: echinococcal disease; echinococcoses; Hydatid Cyst; Hydatid Cysts; hydatid disease; Hydatidoses
Parent terms: is a parasitic helminthiasis infectious disease; is a Cestode Infections
Child terms with annotated genes: alveolar echinococcosis (4); cystic echinococcosis (3); Hepatic Echinococcosis (4)
